Gene group: Phosducin-like proteins (PHLP)
Species: Drosophila melanogaster
Database: FlyBase gene groups
Identifier: FBgg0002057

Members (3):
- viaf (viral IAP-associated factor)
- CG7650 (uncharacterized protein)
- CG4511 (uncharacterized protein)
